Alsahan-Harris syndrome
Mus musculus, Alliance of Genome Resources disease annotations

A ciliopathy characterized by severe brain defects, including holoprosencephaly and anencephaly, ocular defects including microphthalmia/anophthalmia and cyclopia that has material basis in homozygous or compound heterozygous mutation in the TBC1D32 gene on chromosome 6q22.

Identifier: DOID:0070787
Synonyms: ALHAS
Parent terms: is a autosomal recessive disease; is a ciliopathy
Evidence codes: IEA electronic annotation

Associated genes (1):
- Tbc1d32 (TBC1 domain family, member 32): implicated via orthology, IEA based on TBC1D32 (Hsa)
